Organism: Homo sapiens
Source: miEAA, miRWalk GO mature

microRNAs (14):
hsa-miR-222-3p hsa-miR-372-3p hsa-miR-16-5p hsa-miR-124-3p hsa-miR-128-3p hsa-miR-15b-5p hsa-miR-103a-3p hsa-miR-26b-5p hsa-miR-182-5p hsa-miR-15a-5p hsa-miR-373-3p hsa-miR-335-5p hsa-miR-211-5p hsa-miR-21-5p

microRNA set: GO0001955 blood vessel maturation
